Organism: Sus scrofa
Source: Gene Ontology annotations
Aspect: biological process
Evidence codes: IEA electronic annotation

Genes annotated directly (1):
- PTPN22 (protein tyrosine phosphatase non-receptor type 22): involved in, IEA

GO term: phosphoanandamide dephosphorylation
The process of removing one or more phosphate groups from a phosphorylated anandamide.
Identifier: GO:0035644
Parent terms: is a dephosphorylation
